multi-pass translocon complex
Homo sapiens, Gene Ontology annotations

A protein complex that mediates the insertion of multi-pass transmembrane proteins into endoplasmic reticulum (ER) membrane. Substrates enter via the lateral gate of the Sec61 translocon. The complex comprises the GEL subcomplex (composed of RAB5IF/OPTI and TMCO1), the BOS subcomplex (composed of NCLN/Nicalin, NOMO and TMEM147) and the PAT subcomplex (composed of WDR83OS/Asterix and CCDC47).

Identifier: GO:0160064
Synonyms: MPT complex
Parent terms: is a ER membrane insertion complex
Aspect: cellular component
Evidence codes: IDA direct assay; IEA electronic annotation; IPI physical interaction; NAS non-traceable author statement

Genes annotated directly (9):
- TMCO1 (transmembrane and coiled-coil domains 1): part of, IDA PMID:36261522; IPI PMID:36261522
- NOMO2 (NODAL modulator 2): part of, IDA PMID:36261522; NAS PMID:36261522; IEA
- NCLN (nicalin): part of, IDA PMID:36261522; NAS PMID:36261522; IEA
- TMEM147 (transmembrane protein 147): part of, IDA PMID:36261522; NAS PMID:36261522
- CCDC47 (coiled-coil domain containing 47): part of, IDA PMID:36261522; IPI PMID:36261522
- WDR83OS (WD repeat domain 83 opposite strand): part of, IDA PMID:36261522; IPI PMID:36261522
- NOMO3 (NODAL modulator 3): part of, IDA PMID:36261522; NAS PMID:36261522; IEA
- RAB5IF (RAB5 interacting factor): part of, IDA PMID:36261522; IPI PMID:36261522
- NOMO1 (NODAL modulator 1): part of, IDA PMID:36261522; NAS PMID:36261522; IEA
